Organism: Saccharomyces cerevisiae S288C
Source: Gene Ontology annotations
Aspect: molecular function
Evidence codes: EXP inferred from experiment; IBA biological aspect of ancestor; IDA direct assay; IEA electronic annotation; RCA reviewed computational analysis

Genes annotated directly (1):
- FUM1 (fumarase FUM1): enables, EXP PMID:11585823; IDA PMID:20231875; IDA PMID:3040736; IEA; 3 more

GO term: fumarate hydratase activity
Catalysis of the reaction: (S)-malate = fumarate + H2O.
Identifier: GO:0004333
Parent terms: is a hydro-lyase activity
